Organism: Mus musculus
Source: miEAA, miRPathDB GO Cellular component mature

microRNAs (4):
- mmu-miR-466b-5p
- mmu-miR-1306-5p
- mmu-miR-466o-5p
- mmu-miR-466c-5p

microRNA set: microtubule
